Caenorhabditis brenneri: curated Gene Ontology annotations
Source: UniProt-GOA
Evidence codes: ISS sequence or structural similarity

cell fate specification (biological process, GO:0001708)
- CAEBREN_20344 (Aryl hydrocarbon receptor nuclear translocator homolog): involved in, ISS

egg-laying behavior (biological process, GO:0018991)
- CAEBREN_10200 (Uncharacterized protein): involved in, ISS

germ cell development (biological process, GO:0007281)
- CAEBREN_10200: involved in, ISS

heterochromatin organization (biological process, GO:0070828)
- CAEBREN_10200: involved in, ISS

positive regulation of division septum assembly (biological process, GO:0010973)
- npp-20 (Protein SEC13 homolog): involved in, ISS

positive regulation of transcription by RNA polymerase II (biological process, GO:0045944)
- CAEBREN_20344: involved in, ISS

response to osmotic stress (biological process, GO:0006970)
- CAEBREN_15238 (Uncharacterized protein): involved in, ISS

response to xenobiotic stimulus (biological process, GO:0009410)
- CAEBREN_20344: involved in, ISS

extracellular region (cellular component, GO:0005576)
- CAEBREN_15238: located in, ISS

nuclear pore (cellular component, GO:0005643)
- npp-20: part of, ISS

nucleus (cellular component, GO:0005634)
- CAEBREN_20344: located in, ISS
- CAEBREN_10200: located in, ISS

DNA binding (molecular function, GO:0003677)
- CAEBREN_20344: enables, ISS

sequence-specific DNA binding (molecular function, GO:0043565)
- CAEBREN_20344: enables, ISS
